MAML3 (mastermind like transcriptional coactivator 3)
Homo sapiens, ChIP-Atlas target genes

Method: ChIP-seq peaks within 1 kb of the transcription start site, averaged over public experiments; at most 1,000 genes are listed

Genes ranked by mean peak score (41):
ABCA12, MTRNR2L8, DIABLO, SSUH2, TNFRSF19, HNMT, TCF4, DBH, ELAVL4, LIMCH1, MTRNR2L2, POPDC2, RAPGEF2, CBFA2T2, SH2D4B, GFRA3, PCGF1, WDR74, BDNF, SEMA5B, TMEM51, GBA1, FAM163B, SIRT4, RARB,
TLX2, MFSD6, KAZN, COX16, HAO1, MFAP4, PAXBP1, H4C12, FRA10AC1, ADGRL2, ACVR1, CABLES1, SCHIP1, TUBD1, RPS6KB1, LIPC
